MP:0004953 decreased spleen weight
Mus musculus, Enrichr library MGI Mammalian Phenotype 2017

Set type: genes associated with a phenotype

Genes (71):
- Adh5 (alcohol dehydrogenase 5 (class III), chi polypeptide)
- Aif1 (allograft inflammatory factor 1)
- Akap13 (A kinase anchor protein 13)
- Asxl1 (ASXL transcriptional regulator 1)
- Atl2 (atlastin GTPase 2)
- Bag3 (BCL2-associated athanogene 3)
- Bmal1 (basic helix-loop-helix ARNT like 1)
- Braf (B-Raf proto-oncogene, serine/threonine kinase)
- Cideb (cell death-inducing DNA fragmentation factor, alpha subunit-like effector B)
- Col10a1 (collagen, type X, alpha 1)
- Coro1a (coronin, actin binding protein 1A)
- Csf1 (colony stimulating factor 1 (macrophage))
- Cxcr2 (C-X-C motif chemokine receptor 2)
- Cxcr4 (C-X-C motif chemokine receptor 4)
- Cyp1a1 (cytochrome P450, family 1, subfamily a, polypeptide 1)
- Dedd (death effector domain-containing)
- Drd2 (dopamine receptor D2)
- Eef1a2 (eukaryotic translation elongation factor 1 alpha 2)
- Efemp1 (epidermal growth factor-containing fibulin-like extracellular matrix protein 1)
- Elmod1 (ELMO/CED-12 domain containing 1)
- Epor (erythropoietin receptor)
- Ercc5 (excision repair cross-complementing rodent repair deficiency, complementation group 5)
- Ets1 (Ets proto-oncogene 1, transcription factor)
- Fgf10 (fibroblast growth factor 10)
- Gfpt1 (glutamine fructose-6-phosphate transaminase 1)
- Ghr (growth hormone receptor)
- Gpc3 (glypican 3)
- Grb14 (growth factor receptor bound protein 14)
- Gstk1 (glutathione S-transferase kappa 1)
- Gstz1 (glutathione transferase zeta 1 (maleylacetoacetate isomerase))
- Hoxa9 (homeobox A9)
- Igh-J (immunoglobulin heavy chain, joining region)
- Ighm (immunoglobulin heavy constant mu)
- Il17rd (interleukin 17 receptor D)
- Il7 (interleukin 7)
- Kat6a (K(lysine) acetyltransferase 6A)
- Kdm8 (lysine (K)-specific demethylase 8)
- Klhl6 (kelch-like 6)
- Lepr (leptin receptor)
- Lig4 (ligase IV, DNA, ATP-dependent)
- Lyn (Lyn proto-oncogene, Src family tyrosine kinase)
- Mdm2 (MDM2 proto-oncogene)
- Atr (ataxia telangiectasia and Rad3 related)
- Mst1r (macrophage stimulating 1 receptor (c-met-related tyrosine kinase))
- Psap (prosaposin)
- Mxra7 (matrix-remodelling associated 7)
- Nfkb2 (nuclear factor of kappa light polypeptide gene enhancer in B cells 2, p49/p100)
- Nkx2-3 (NK2 homeobox 3)
- Nras (Nras proto-oncogene, GTPase)
- Nxn (nucleoredoxin)
- Pard3 (par-3 family cell polarity regulator)
- Pawr (pro-apoptotic WT1 regulator)
- Phc1 (polyhomeotic 1)
- Ptp4a2 (protein tyrosine phosphatase 4a2)
- Pttg1 (pituitary tumor-transforming gene 1)
- Pura (purine rich element binding protein A)
- Rassf2 (Ras association (RalGDS/AF-6) domain family member 2)
- Rhobtb3 (Rho-related BTB domain containing 3)
- Rnf10 (ring finger protein 10)
- Rps27l (ribosomal protein S27-like)
- Rras2 (RAS oncogene related 2)
- Selenbp1 (selenium binding protein 1)
- Slc14a1 (solute carrier family 14 (urea transporter), member 1)
- Tbc1d4 (TBC1 domain family, member 4)
- Tert (telomerase reverse transcriptase)
- Tnfsf13b (tumor necrosis factor (ligand) superfamily, member 13b)
- Trp53 (transformation related protein 53)
- Usp28 (ubiquitin specific peptidase 28)
- Wwox (WW domain-containing oxidoreductase)
- Zfp521 (zinc finger protein 521)
- Zscan10 (zinc finger and SCAN domain containing 10)
